Organism: Homo sapiens
Source: DISEASES (Jensen lab), knowledge channel; confidence from 1 to 5

Genes annotated directly (1):
- KCNK9 (potassium two pore domain channel subfamily K member 9): confidence 5, MedlinePlus

Term: Birk-Barel syndrome
A syndrome that is characterized by intellectual disability, hypotonia, hyperactivity and facies, has material basis in heterozygous mutation in the KCNK9 gene on chromosome 8q24.
Identifier: DOID:0050675
Synonyms: BIBARS; Birk-Barel intellectual disability dysmorphism syndrome; Birk-Barel mental retardation dysmorphism syndrome; KCNK9-RELATED CONDITION; mental retardation with hypotonia and facial dysmorphism
Parent terms: is a autosomal dominant disease; is a intellectual disability; is a syndrome; is a Muscle Hypotonia; is a Craniofacial Abnormalities
